Organism: Homo sapiens
Source: miEAA, MNDR precursor

microRNAs (34):
- hsa-mir-10a
- hsa-mir-126
- hsa-mir-143
- hsa-mir-144
- hsa-mir-145
- hsa-mir-146a
- hsa-mir-148a
- hsa-mir-149
- hsa-mir-181a-1
- hsa-mir-181b-1
- hsa-mir-194-1
- hsa-mir-195
- hsa-mir-199a-1
- hsa-mir-199a-2
- hsa-mir-199b
- hsa-mir-203a
- hsa-mir-205
- hsa-mir-21
- hsa-mir-210
- hsa-mir-215
- hsa-mir-221
- hsa-mir-27b
- hsa-mir-28
- hsa-mir-29c
- hsa-mir-30a
- hsa-mir-338
- hsa-mir-370
- hsa-mir-424
- hsa-mir-451a
- hsa-mir-494
- hsa-mir-509-1
- hsa-mir-513a-1
- hsa-mir-617
- hsa-mir-99a

microRNA set: Gastroesphageal reflux
